Organism: Homo sapiens
Source: Rat Genome Database Pathway Ontology annotations
Evidence codes: EXP inferred from experiment

Genes annotated directly: EXP from SMPDB (30):
ADRA1A, ATP1A1, ATP1A2, ATP1A3, ATP1A4, ATP1B1, ATP1B2, ATP1B3, ATP1B4, CACNA1A, CACNA2D2, CACNB1, CHRNA4, CHRNB2, DRD1, FXYD2, GRIN1, GRIN2A, GRIN3A, HTR1A, KCND2, KCNIP2, OPRM1, PCSK2, POMC,
SCN10A, SCN1B, SLC6A2, SLC6A3, SLC6A4

Pathway: oxycodone pharmacodynamics pathway
The pathway of oxycodone-target interaction and of the biochemical or physiological responses to drug. It is thought to act on different opioid receptors in different situations. Genetic variations can cause differences in the response of the organism to the drug.
Identifier: PW:0002446
Parent terms: is a oxycodone drug pathway
